Dabigatran etexilate mesylate
Homo sapiens, DSigDB

Evidence: text mining of abstracts

Genes named with it (5):
- BID (BH3 interacting domain death agonist): PMID 24906369, 23743976, 21956604, 22444784, 20967400, 24920984
- CDT1 (chromatin licensing and DNA replication factor 1): PMID 22946890, 23210726, 23611064, 23611064, 24283665, 24283665
- F3 (coagulation factor III, tissue factor): PMID 23673530, 20214409, 22398858, 24436275, 22782539, 21881389
- F9 (coagulation factor IX): PMID 22564134, 23673530, 23809116, 22173427, 21788545, 22645678
- PHETA1 (PH domain containing endocytic trafficking adaptor 1): PMID 23467860, 23239178, 23239178, 24212377, 24212377, 24212377
